# regulation of timing of cell differentiation

Organism: Xenopus laevis
Source: Gene Ontology annotations
Aspect: biological process
Evidence codes: ISA sequence alignment

The process controlling the activation and/or rate at which relatively unspecialized cells acquire specialized features. Any process that modulates the rate, frequency or extent of the XXX at a consistent predetermined time point during its development.

Genes annotated directly (1):
- fgf9.S (fibroblast growth factor 9 S homeolog): acts upstream of or within, ISA PMID:16219985

Identifier: GO:0048505
Parent terms: is a regulation of development, heterochronic; is a regulation of cell differentiation
